# PMC10495745__F3

Organism: Homo sapiens
Source: Harmonizome dataset PFOCR Pathway Figure Associations 2024
Set type: pathway
Association: protein-pathway associations extracted from figures in published literature
Measurement: association by literature curation

Activation of PI3K/Akt and Notch signaling pathways in macrophages (Pathway Figure Optical Character Recognition, )

Genes (8):
- FOXO1 (forkhead box O1)
- GSK3B (glycogen synthase kinase 3 beta)
- MAML1 (mastermind like transcriptional coactivator 1)
- PKD1 (polycystin 1, transient receptor potential channel interacting)
- PTEN (phosphatase and tensin homolog)
- RBPJ (recombination signal binding protein for immunoglobulin kappa J region)
- RHEB (Ras homolog, mTORC1 binding)
- TSC1 (TSC complex subunit 1)

Study: PMC10495745
Link: https://pfocr.wikipathways.org/figures/PMC10495745__F3.html
